MP:0001556 increased circulating HDL cholesterol level
Mus musculus, Enrichr library MGI Mammalian Phenotype 2017

Set type: genes associated with a phenotype

Genes (90):
- Abcg2 (ATP binding cassette subfamily G member 2 (Junior blood group))
- Acads (acyl-Coenzyme A dehydrogenase, short chain)
- Adar (adenosine deaminase, RNA-specific)
- Adipor1 (adiponectin receptor 1)
- Adora2b (adenosine A2b receptor)
- Alms1 (ALMS1, centrosome and basal body associated)
- Ap2a2 (adaptor-related protein complex 2, alpha 2 subunit)
- Apoc2 (apolipoprotein C2)
- Apoe (apolipoprotein E)
- Apof (apolipoprotein F)
- Arrb2 (arrestin, beta 2)
- Aspm (abnormal spindle microtubule assembly)
- Bbs4 (Bardet-Biedl syndrome 4)
- Bbs5 (Bardet-Biedl syndrome 5)
- Bmal1 (basic helix-loop-helix ARNT like 1)
- Bscl2 (BSCL2 lipid droplet biogenesis associated, seipin)
- Btbd9 (BTB domain containing 9)
- C1ORF112
- Cacng3 (calcium channel, voltage-dependent, gamma subunit 3)
- Cdca8 (cell division cycle associated 8)
- Cebpa (CCAAT/enhancer binding protein alpha)
- Chrna7 (cholinergic receptor, nicotinic, alpha polypeptide 7)
- Cib2 (calcium and integrin binding family member 2)
- Cmpk2 (cytidine/uridine monophosphate kinase 2)
- Cpe (carboxypeptidase E)
- Cspg4 (chondroitin sulfate proteoglycan 4)
- Scp2 (sterol carrier protein 2, liver)
- Cxcl9 (C-X-C motif chemokine ligand 9)
- Cyp17a1 (cytochrome P450, family 17, subfamily a, polypeptide 1)
- Cyp19a1 (cytochrome P450, family 19, subfamily a, polypeptide 1)
- Dicer1 (dicer 1, ribonuclease type III)
- Dnajb3 (DnaJ heat shock protein family (Hsp40) member B3)
- Dnajc5g (DnaJ heat shock protein family (Hsp40) member C5 gamma)
- Dnase2b (deoxyribonuclease II beta)
- Dnmt3a (DNA methyltransferase 3A)
- Dntt (deoxynucleotidyltransferase, terminal)
- Ecm1 (extracellular matrix protein 1)
- Eps15 (EGFR pathway substrate 15)
- Esr1 (estrogen receptor 1 (alpha))
- F2rl1 (F2R like trypsin receptor 1)
- Fbxo9 (F-box protein 9)
- Fgf10 (fibroblast growth factor 10)
- Fto (FTO alpha-ketoglutarate dependent dioxygenase)
- Gimap6 (GTPase, IMAP family member 6)
- Gpr12 (G-protein coupled receptor 12)
- Grm3 (glutamate receptor, metabotropic 3)
- Hsd11b1 (hydroxysteroid 11-beta dehydrogenase 1)
- Hsf2bp (heat shock transcription factor 2 binding protein)
- Hspa5 (heat shock protein family A (Hsp70) member 5)
- Irs2 (insulin receptor substrate 2)
- Kcnh3 (potassium voltage-gated channel, subfamily H (eag-related), member 3)
- Kif13b (kinesin family member 13B)
- Kif26b (kinesin family member 26B)
- Ldlr (low density lipoprotein receptor)
- Lep (leptin)
- Lepr (leptin receptor)
- Lhx6 (LIM homeobox protein 6)
- Lipc (lipase C, hepatic type)
- Lipg (lipase G, endothelial type)
- Lpin1 (lipin 1)
- Lpl (lipoprotein lipase)
- Map3k10 (mitogen-activated protein kinase kinase kinase 10)
- Nat8f2 (N-acetyltransferase 8 (GCN5-related) family member 2)
- Nr1d1 (nuclear receptor subfamily 1, group D, member 1)
- Ntf5 (neurotrophin 5)
- Ptpn23 (protein tyrosine phosphatase, non-receptor type 23)
- Rars2 (arginyl-tRNA synthetase 2, mitochondrial)
- Reg3g (regenerating islet-derived 3 gamma)
- Resp18 (regulated endocrine-specific protein 18)
- Rexo2 (RNA exonuclease 2)
- Rgs4 (regulator of G-protein signaling 4)
- Rhpn1 (rhophilin, Rho GTPase binding protein 1)
- Rnf10 (ring finger protein 10)
- Rsbn1 (rosbin, round spermatid basic protein 1)
- Cd36 (CD36 molecule)
- Scarb1 (scavenger receptor class B, member 1)
- SERF1A
- Rfc1 (replication factor C (activator 1) 1)
- Slc24a4 (solute carrier family 24 (sodium/potassium/calcium exchanger), member 4)
- Smpd1 (sphingomyelin phosphodiesterase 1, acid lysosomal)
- Smyd2 (SET and MYND domain containing 2)
- Soat2 (sterol O-acyltransferase 2)
- Sstr1 (somatostatin receptor 1)
- Tchp (trichoplein, keratin filament binding)
- Tgfb1i1 (transforming growth factor beta 1 induced transcript 1)
- THUMPD3-AS1
- Tm9sf4 (transmembrane 9 superfamily member 4)
- Tnfsf4 (tumor necrosis factor (ligand) superfamily, member 4)
- Trub2 (TruB pseudouridine (psi) synthase family member 2)
- Ube2o (ubiquitin-conjugating enzyme E2O)
